initiation
Homo sapiens, Harmonizome dataset GeneRIF Biological Term Annotations

Set type: biological term
Association: gene-biological term associations from literature-supported statements describing functions of genes
Measurement: association by literature curation

Genes (826):
ABCB1 ABCF1 ABCG2 ACAN ACSL3 ACTB ADAMTS12 ADAR ADIPOQ ADRB2 AGAP2 AGO2 AGT AGTR1 AICDA AKR1C2 AKT1 ANAPC15 ANXA3 AP3B1 APAF1 APC APOA5 APOB APOBEC3G
APOE APOL1 APP AR ARPC2 ATF4 ATG14 ATG9A ATM ATP5F1B ATP6AP1 ATR ATRIP ATXN10 AURKA AURKB AXIN1 B3GAT1 BABAM2 BACE1 BAG1 BARD1 BAX BCL2 BCL2L1
BCL2L11 BCL6 BDP1 BECN1 BID BIRC5 BIRC7 BLK BLNK BLOC1S1 BMI1 BMP7 BMPR2 BNIP3 BRAF BRCA1 BRCA2 BRD4 BRF1 BST2 BTF3 C4A C4B C5 C5AR1
C6 CADM1 CALY CAMP CAPNS1 CASC3 CASP1 CASP10 CASP3 CASP8 CAV1 CAVIN1 CCL1 CCL18 CCL2 CCN1 CCN2 CCNB1 CCND1 CCNDBP1 CCNE1 CCR8 CD109 CD14 CD1D
CD274 CD28 CD40LG CD44 CD48 CDC20 CDC23 CDC25A CDC25B CDC25C CDC45 CDC6 CDC7 CDC73 CDH1 CDH2 CDK1 CDK11A CDK2 CDK9 CDKN1A CDKN2A CDX2 CEACAM1 CEBPA
CEBPB CERS2 CFB CFTR CHEK1 CHEK2 CHRNA3 CHRNA4 CHRNA5 CHRNB4 CHST10 CITED1 CLEC1B CLEC4E CLEC6A COL17A1 COL1A1 COL2A1 COL4A2 COMT CPE CRHR1 CRP CRYBB1 CSDE1
CSF2 CSF2RA CSGALNACT1 CSGALNACT2 CSK CSNK2A1 CST3 CTBP1 CTIF CTNNB1 CTSL CUL4A CXADR CXCL12 CXCL8 CXCR4 CYP1B1 CYP26B1 CYP2A6 CYP2C9 CYP2D6 CYP4F2 CYTH2 DAG1 DAPK1
DAXX DBF4 DCTN1 DCUN1D1 DDB1 DDB2 DDR1 DDX17 DEFA4 DEFB4A DEFT1P DEK DIO2 DLGAP5 DMD DNM2 DNMT1 DNMT3B DOHH DRD4 DROSHA DTD1 E2F7 EBAG9 ECT2
EEF1B2 EEF1E1 EGFR EGLN2 EGR1 EIF1 EIF1AX EIF1AY EIF2A EIF2AK1 EIF2AK2 EIF2AK3 EIF2B1 EIF2B4 EIF2B5 EIF2S1 EIF3A EIF3C EIF3D EIF3E EIF3F EIF3G EIF3H EIF3K EIF3M
EIF4A1 EIF4A2 EIF4A3 EIF4B EIF4E EIF4EBP1 EIF4EBP2 EIF4G1 EIF4G2 EIF4H EIF5 EIF5A EIF5A2 EIF5B ELAC2 ELANE ELAVL1 ELK1 EMX2 ENOX2 ENPP2 EPAS1 EPB41 EPB41L3 EPC1
EPCAM EPHB4 EPHX1 EPO ERBB2 ERG ERH ESPL1 ESR1 ESR2 ETS1 EZH2 EZR F11R F2R F2RL1 F3 FABP1 FAS FASLG FASN FCAR FCGR3A FGF2 FGF23
FGF4 FGFR1 FGFR4 FHIT FLT1 FMN1 FMR1 FN1 FNBP1L FNDC5 FOXG1 FOXM1 FOXN1 FOXO3 FOXP3 FXN FXYD5 FZD7 FZR1 G3BP1 GALNT1 GAST GCH1 GHRL GLI1
GMNN GNAI2 GP6 GPAM GPNMB GPR34 GRIN2D GRP GTF2B GTF2E1 GTF2E2 GTF2F1 GTF2H4 GUCY2C GZMB H2AX H3-4 H4C1 HABP2 HAMP HBA1 HBA2 HBB HBD HCK
HDAC1 HDAC2 HDAC7 HELZ HERPUD1 HIF1A HLA-DRB3 HLF HMGA1 HMGA2 HMGB1 HMHB1 HNF4A HNRNPA1 HNRNPC HPSE HR HRAS HRH2 HSD11B1 HSD17B10 HSP90B1 HSPA4 HSPD1 HTR2A
HTT IAPP ICAM1 ICOSLG IDE IFNL3 IGBP1 IGF1 IGF1R IGF2 IGF2BP2 IGFBP2 IGFBP3 IL10 IL17F IL17RA IL17RD IL18 IL1B IL27RA IL2RA IL31 IL33 IL36G IL4R
IL6 ILK INPPL1 INS IRAG1 IRF2 IRF3 IRF4 ITGA2 ITGA2B ITGA6 ITGB1 ITGB3 ITIH1 JUN JUND KAT5 KCNE2 KCNE3 KCNJ2 KCNK10 KCNK2 KDM5B KDR KISS1
KIT KITLG KLF4 KLF6 KLK11 KLRK1 KPNB1 KRAS KRT1 KRT17 KRT18 KRT71 KRT8 KRT9 LAPTM4B LARP7 LAT LBP LCK LCN2 LDLR LEP LEPQTL1 LGR5 LHX3
LIF LIFR LIG3 LIMA1 LIN28A LNPEP LPAR1 LPAR2 LPAR3 LRP1 LRPPRC LRRK2 LRWD1 LUZP6 LYN MACC1 MAGOH MALT1 MAP1S MAP2K1 MAP2K2 MAP3K5 MAP3K7 MAPT MARCKS
MASP1 MASP2 MBD2 MBL2 MC1R MC3R MCM2 MCM3 MCM3AP MCM4 MCM5 MCM6 MCM7 MCM8 MDFIC MDM2 MED1 MED26 MEFV MGMT MICA MIP MIR122 MIR138-1 MIR138-2
MIR141 MIR143 MIR145 MIR146A MIR185 MIR200A MIR200B MIR200C MIR2909 MIR29C MIR335 MIR34A MIR375 MIR429 MIR708 MKNK1 MLF2 MLH1 MMP1 MMP12 MMP13 MMP14 MMP2 MOG MPL
MPV17 MRI1 MRPS30 MS4A1 MSH2 MSH6 MSLN MSRA MST1R MT-ATP6 MT-ND2 MT-TM MTBP MTDH MTOR MTTP MUC1 MUC16 MXI1 MYC MYCN MYD88 MYO1B MYOC NACA
NACC1 NAIP NANOS1 NAT2 NBN NCBP1 NCBP2 NCOA2 NCOA3 NDE1 NDRG1 NES NF1 NF2 NFE2L2 NFE4 NFKB1 NFKB2 NFKBIA NGF NLGN4Y NOD2 NOS1 NOS2 NPR3
NPTXR NPW NQO1 NR0B1 NR1I2 NR3C1 NR3C2 NRAS NRG3 NRP1 NRP2 NUCLEOLIN OLR1 ONECUT2 OPRK1 OPRM1 ORC1 ORC2 ORC6 ORM1 OSCAR OSM OSMR OTC P2RX3
PA2G4 PABPC1 PAIP1 PAK2 PAK6 PALB2 PARG PAWR PAX9 PCBP2 PCM1 PCNA PDCD4 PDF PDGFB PEG10 PEX6 PHF2 PIK3CA PIK3CG PIM1 PINK1 PINX1 PIWIL1 PKD1
PKD2 PLAU PLG PLK1 PLPP7 PML PMS2 PNPLA5 POLA1 POLG POLH POLR1G POLR2A POLR2B POLRMT POU2F1 POU5F1 PPP1R15B PRDM1 PRDM9 PRKAB1 PRKCB PRKN PRL PRNP
PROCR PRSS21 PSEN1 PSMB9 PSMD10 PTBP1 PTEN PTF1A PTGFR PTGS2 PTHLH PTK2 PTP4A3 PTPN1 PTPN11 PTPN22 PTPRC RAB11FIP5 RAC1 RACGAP1 RAF1 RALA RALB RARA RASSF1
RB1CC1 RBL1 RBM8A RECQL RECQL4 RECQL5 RELA RELB RET RGS17 RGS2 RHOA RHOB RHOC RIGI RIOX2 RLIM RN7SK RNF20 RNF41 ROBO1 ROBO2 ROCK1 RPA1 RPA2
RPL12 RPL39 RPS17 RPS19 RPS3 RPS6 RPS6KB1 RRAD RRM2 RRN3 RS1 RUVBL1 RUVBL2 S100B SAMHD1 SCGB1A1 SCN2A SELL SELP SERPINA1 SERPINB3 SERPINB4 SETD2 SFPQ SFRP1
SFTPC SHANK1 SIRT1 SIRT6 SLBP SLC39A1 SLC3A2 SLC6A4 SLC9A1 SLC9A2 SLIT2 SMAD4 SMCP SNAI1 SNCA SNX18 SOAT1 SOCS1 SOX2 SOX2-OT SOX9 SP1 SP100 SP3 SPARC
SPI1 SPP1 SRPK1 SRSF1 SRSF3 SRY SSB SSRP1 ST14 ST2 STAT1 STAT2 STAT3 STIM1 STIM2 STING1 STK11 STK25 SUPT16H SYK TAF4B TAF7 TBL1Y TBXA2R TCF3
TEAD1 TEAD3 TEAD4 TEC TEK TERT TFAM TFB2M TFF1 TFPI TFPI2 TFRC TG TGFB1 TGM1 TGM2 TICAM2 TICRR TIMP2 TLR2 TLR4 TLR5 TMPRSS2 TNF TNFRSF10C
TNFRSF1A TNFSF10 TNFSF15 TNFSF9 TNKS TOPBP1 TP53 TP63 TP73 TPI1 TPP2 TRA TRAF3IP2 TRAF6 TRIM25 TRIM72 TRPM7 TSC1 TSC2 TWIST1 TWNK TYK2 UBE2C UBE2N UBR5
UBTF UGT1A1 UPF1 VASP VDR VEGFA VIL1 VKORC1 VTN VTRNA2-1 VWF WFDC2 WNK1 WRNIP1 WT1 XDH XIAP XPA XPC XPO1 YWHAE YWHAG YY1 ZBTB7B ZEB1
ZFYVE21
